Nodular Goiter
Homo sapiens, DisGeNET, all sources

UMLS: C0018023
Class: Disease or Syndrome

Score 0.1 to 0.3 (6):
RET, FOXE1, HABP2, MMP2, MMP14, MINPP1

Score below 0.1, mostly text-mined (49):
- TG (thyroglobulin)
- BRAF (B-Raf proto-oncogene, serine/threonine kinase)
- CALCA (calcitonin related polypeptide alpha)
- MT1A (metallothionein 1A)
- MT1E (metallothionein 1E)
- MT1F (metallothionein 1F)
- MT1G (metallothionein 1G)
- MT1X (metallothionein 1X)
- HT (Hashimoto thyroiditis)
- FAS (Fas cell surface death receptor)
- BCL2 (BCL2 apoptosis regulator)
- GAS8-AS1 (GAS8 antisense RNA 1)
- CTLA4 (cytotoxic T-lymphocyte associated protein 4)
- FLT3 (fms related receptor tyrosine kinase 3)
- GAGE1 (G antigen 1)
- GAGE4 (G antigen 4)
- GAGE5 (G antigen 5)
- GAPDH (glyceraldehyde-3-phosphate dehydrogenase)
- IARS1 (isoleucyl-tRNA synthetase 1)
- ITGA2B (integrin subunit alpha 2b)
- KDR (kinase insert domain receptor)
- LGALS3 (galectin 3)
- MT1B (metallothionein 1B)
- MT1H (metallothionein 1H)
- MT1JP (metallothionein 1J, pseudogene)
- MT1M (metallothionein 1M)
- MT1L (metallothionein 1L (pseudogene))
- MT2A (metallothionein 2A)
- MTNR1A (melatonin receptor 1A)
- NRAS (NRAS proto-oncogene, GTPase)
- SERPINA1 (serpin family A member 1)
- PTMS (parathymosin)
- SLC5A5 (solute carrier family 5 member 5)
- TGFB1 (transforming growth factor beta 1)
- TP53 (tumor protein p53)
- TPI1 (triosephosphate isomerase 1)
- TPO (thyroid peroxidase)
- TSHR (thyroid stimulating hormone receptor)
- VEGFA (vascular endothelial growth factor A)
- HMGA2 (high mobility group AT-hook 2)
- ALG1 (ALG1 chitobiosyldiphosphodolichol beta-mannosyltransferase)
- FOXQ1 (forkhead box Q1)
- ZCCHC12 (zinc finger CCHC-type containing 12)
- JAZF1 (JAZF zinc finger 1)
- CASC2 (cancer susceptibility 2)
- MIR190A (microRNA 190a)
- MT1IP (metallothionein 1I, pseudogene)
- MIR5189 (microRNA 5189)
- BLACAT1 (BLACAT1 overlapping LEMD1 locus)
